endodeoxyribonuclease activity, producing 5'-phosphomonoesters (GO:0016888)
Caenorhabditis elegans, WormEnrichr library Coexpression Predicted GO Molecular Function 2018

Set type: genes predicted for the term from their co-expression with genes already linked to it

Genes (113):
plk-1, drh-3, wht-2, mig-5, tim-1, rcor-1, nfx-1, ZK973.1, rfc-1, inx-22, msh-5, mcm-10, pash-1, polk-1, cdk-11.1, athp-2, nmy-2, wago-1, wee-1.3, ipla-3, npp-10, drsh-1, spd-2, msh-2, fbxl-2,
F56D2.2, F55A11.4, cas-2, dvc-1, lex-1, rrf-3, orc-5, ari-1.4, hira-1, snpc-1.1, F52C6.3, cep-1, cec-10, atx-3, pold-2, tbc-2, sin-3, sep-1, K12D12.5, eri-1, hpr-17, F52B5.2, rpb-3, fbf-1, mes-4,
dscc-1, glh-3, polh-1, rtel-1, rcq-5, clk-2, ufd-3, ythc-2, exo-1, hda-6, glh-2, aap-1, puf-8, ani-3, cku-70, such-1, smgl-2, pgs-1, dut-1, cdc-25.1, C17G10.1, scc-1, mtg-1, klp-19, puf-7,
hop-1, glp-1, inx-14, T12C9.7, met-2, snpc-1.2, rad-50, orc-1, ego-1, npp-16, pold-1, trm-1, T16G12.6, skpt-1, com-1, rad-51, msh-6, pole-1, him-1, wrn-1, cpb-3, usp-46, apc-1, gld-3, fan-1,
mre-11, polq-1, ima-1, mes-6, ani-2, gly-14, drp-1, xpf-1, natc-1, tbg-1, dog-1, pgap-1, mut-7
